Organism: Escherichia coli K-12
Source: Gene Ontology annotations
Aspect: biological process
Evidence codes: IDA direct assay

Genes annotated directly (1):
- rpsL (30S ribosomal subunit protein S12): acts upstream of or within, IDA PMID:7958841

GO term: Group I intron splicing
The splicing of Group I introns. This occurs by a ribozymic mechanism where the intron sequence forms a distinct 3D structure, characteristic of Group I introns and involved in determining the locations of the splice sites (there do not appear to be consensus splice site sequences) as well as having a role in catalyzing the splicing reactions, though protein factors are also required in vivo. Splicing occurs by a series of two transesterification reactions, generally with exogenous guanosine as the initiating nucleophile. The intron is excised as a linear piece (though it may subsequently circularize).
Identifier: GO:0000372
Parent terms: is a RNA splicing, via transesterification reactions with guanosine as nucleophile
